spermatocyte division (GO:0048137)
Drosophila melanogaster, FlyEnrichr library GO Biological Process GeneRIF Predicted zscore

Set type: genes predicted for the term from their co-expression with genes already linked to it

Genes (13):
- asl (asterless)
- ball (ballchen)
- Bub3 (Bub3)
- BubR1 (Bub1-related kinase)
- Caf1-55 (Chromatin assembly factor 1, p55 subunit)
- FLASH (FLICE-associated huge protein)
- Gen (XPG-like endonuclease)
- HDAC1 (Histone deacetylase 1)
- Incenp (Inner centromere protein)
- Iswi (Imitation SWI)
- Prp19 (Pre-RNA processing factor 19)
- Su(var)205 (Suppressor of variegation 205)
- wls (wntless)
